GO term: positive regulation of endoplasmic reticulum calcium ion concentration
Species: Rattus norvegicus
Database: Gene Ontology annotations
Description: Any process that increases the concentration of calcium ions in the endoplasmic reticulum.
Identifier: GO:0032470
Synonyms: elevation of calcium ion concentration in endoplasmic reticulum; elevation of endoplasmic reticulum calcium ion concentration; elevation of ER calcium ion concentration; endoplasmic reticulum calcium ion concentration elevation
Parent terms: is a endoplasmic reticulum calcium ion homeostasis
Aspect: biological process
Evidence codes: IEA electronic annotation; ISO sequence orthology

Genes annotated directly (4):
- Atp2a2 (ATPase sarcoplasmic/endoplasmic reticulum Ca2+ transporting 2): acts upstream of or within, ISO | involved in, ISO
- Tmtc4 (transmembrane O-mannosyltransferase targeting cadherins 4): acts upstream of or within, ISO
- Atp2a1 (ATPase sarcoplasmic/endoplasmic reticulum Ca2+ transporting 1): involved in, ISO
- AABR07005775.1: involved in, IEA
